amyotrophic lateral sclerosis type 9
Homo sapiens, Alliance of Genome Resources disease annotations

An amyotrophic lateral sclerosis that has material basis in mutation in the ANG gene on chromosome 14.

Identifier: DOID:0060200
Synonyms: ALS9; amyotrophic lateral sclerosis 9
Parent terms: is a amyotrophic lateral sclerosis
Evidence codes: IAGP association of genotype and phenotype

Associated genes (1):
- ANG (angiogenin): implicated, IAGP
